Organism: Homo sapiens
Source: Enrichr library lncHUB lncRNA Co-Expression
Set type: genes whose expression correlates most with the named gene across public RNA-seq samples
Resource: https://amp.pharm.mssm.edu/lnchub/

Genes (100):
- NUFIP2 (nuclear FMR1 interacting protein 2)
- OR10A5 (olfactory receptor family 10 subfamily A member 5)
- TAS2R19 (taste 2 receptor member 19)
- SPDYE1 (speedy/RINGO cell cycle regulator family member E1)
- VMP1 (vacuole membrane protein 1)
- ZDHHC21 (zDHHC palmitoyltransferase 21)
- TAS2R50 (taste 2 receptor member 50)
- SHPRH (SNF2 histone linker PHD RING helicase)
- N4BP2L2 (NEDD4 binding protein 2 like 2)
- MAK (male germ cell associated kinase)
- SPATA31G1 (SPATA31 subfamily G member 1)
- TAS2R20 (taste 2 receptor member 20)
- ANKRD36B (ankyrin repeat domain 36B)
- TAS2R43 (taste 2 receptor member 43)
- GPR18 (G protein-coupled receptor 18)
- ZBTB20 (zinc finger and BTB domain containing 20)
- TMEM161B (transmembrane protein 161B)
- IL5 (interleukin 5)
- HAPSTR1 (HUWE1 associated protein modifying stress responses)
- PURA (purine rich element binding protein A)
- BRWD3 (bromodomain and WD repeat domain containing 3)
- OCLM
- ANKAR (ankyrin and armadillo repeat containing)
- WDR74 (WD repeat domain 74)
- VPS13C (vacuolar protein sorting 13 homolog C)
- ANKRD61 (ankyrin repeat domain 61)
- SNX13 (sorting nexin 13)
- LCOR (ligand dependent nuclear receptor corepressor)
- TRIM13 (tripartite motif containing 13)
- BIRC6 (baculoviral IAP repeat containing 6)
- ZNF460 (zinc finger protein 460)
- GLIPR1L1 (GLIPR1 like 1)
- TAS2R46 (taste 2 receptor member 46)
- TAS2R3 (taste 2 receptor member 3)
- PBOV1 (prostate and breast cancer overexpressed 1)
- LRP2BP (LRP2 binding protein)
- ZNF484 (zinc finger protein 484)
- TYW5 (tRNA-yW synthesizing protein 5)
- SPDYE16 (speedy/RINGO cell cycle regulator family member E16)
- ZNF891 (zinc finger protein 891)
- USP45 (ubiquitin specific peptidase 45)
- MBD5 (methyl-CpG binding domain protein 5)
- KCNRG (potassium channel regulator)
- PHC3 (polyhomeotic homolog 3)
- ZNF518A (zinc finger protein 518A)
- NHLRC2 (NHL repeat containing 2)
- BCLAF3 (BCLAF1 and THRAP3 family member 3)
- HYCC2 (hyccin PI4KA lipid kinase complex subunit 2)
- SFT2D2 (SFT2 domain containing 2)
- SPMIP2 (sperm microtubule inner protein 2)
- PLEKHA3 (pleckstrin homology domain containing A3)
- NFAT5 (nuclear factor of activated T cells 5)
- PRSS48 (serine protease 48)
- BRWD1 (bromodomain and WD repeat domain containing 1)
- TAS2R30 (taste 2 receptor member 30)
- OR2D3 (olfactory receptor family 2 subfamily D member 3)
- MKLN1 (muskelin 1)
- TAS2R4 (taste 2 receptor member 4)
- DGKH (diacylglycerol kinase eta)
- ZNF451 (zinc finger protein 451)
- ATXN1 (ataxin 1)
- CCDC7 (coiled-coil domain containing 7)
- ARL13A (ARF like GTPase 13A)
- POU5F2 (POU domain class 5, transcription factor 2)
- ADAM20 (ADAM metallopeptidase domain 20)
- SPDYE5 (speedy/RINGO cell cycle regulator family member E5)
- TAS2R13 (taste 2 receptor member 13)
- SMG1 (SMG1 nonsense mediated mRNA decay associated PI3K related kinase)
- SUGT1 (SGT1 assembly cochaperone of MIS12 kinetochore complex)
- RLIM (ring finger protein, LIM domain interacting)
- INO80D (INO80 complex subunit D)
- ZNF283 (zinc finger protein 283)
- KDM7A (lysine demethylase 7A)
- SLC9C1 (solute carrier family 9 member C1)
- LPP (LIM domain containing preferred translocation partner in lipoma)
- GCNT7 (glucosaminyl (N-acetyl) transferase family member 7)
- OR10A2 (olfactory receptor family 10 subfamily A member 2)
- ANKRD36C (ankyrin repeat domain 36C)
- GPR82 (G protein-coupled receptor 82)
- C11orf65 (chromosome 11 open reading frame 65)
- INTS6 (integrator complex subunit 6)
- RC3H1 (ring finger and CCCH-type domains 1)
- UBN2 (ubinuclein 2)
- OR2D2 (olfactory receptor family 2 subfamily D member 2)
- DIP2C-AS1 (DIP2C antisense RNA 1)
- CLOCK (clock circadian regulator)
- EXPH5 (exophilin 5)
- TAS2R31 (taste 2 receptor member 31)
- GDAP2 (ganglioside induced differentiation associated protein 2)
- GPR52 (G protein-coupled receptor 52)
- NEBL (nebulette)
- ACTR3C (actin related protein 3C)
- VPS13A (vacuolar protein sorting 13 homolog A)
- PUS7L (pseudouridine synthase 7 like)
- LIN7C (lin-7 cell polarity scaffold C)
- MAP3K2 (mitogen-activated protein kinase kinase kinase 2)
- CD200R1L (CD200 receptor 1 like)
- FSIP2 (fibrous sheath interacting protein 2)
- C5orf63 (chromosome 5 open reading frame 63)
- DNAJB14 (DnaJ heat shock protein family (Hsp40) member B14)

Gene set: CELF2-AS2
